Organism: Homo sapiens
Source: miEAA, NPInter mature

microRNAs (12):
hsa-miR-1227-3p, hsa-miR-125b-5p, hsa-miR-145-3p, hsa-miR-205-3p, hsa-miR-214-3p, hsa-miR-339-3p, hsa-miR-4279, hsa-miR-4287, hsa-miR-449b-3p, hsa-miR-541-3p, hsa-miR-616-3p, hsa-miR-877-3p

microRNA set: PRKAG1
